Organism: Homo sapiens
Source: miEAA, miRWalk GO mature

microRNAs (18):
hsa-miR-1229-3p, hsa-miR-155-5p, hsa-miR-16-5p, hsa-miR-18a-3p, hsa-miR-196a-5p, hsa-miR-221-3p, hsa-miR-26b-5p, hsa-miR-30a-3p, hsa-miR-320a-3p, hsa-miR-320b, hsa-miR-33b-5p, hsa-miR-365a-3p, hsa-miR-421, hsa-miR-423-5p, hsa-miR-484, hsa-miR-7-5p, hsa-miR-877-3p, hsa-miR-92b-3p

microRNA set: GO0008312 7s rna binding
